P10(WBbt:0006779)
Caenorhabditis elegans, WormEnrichr library Anatomic Associations WormBase 2018

Set type: genes associated with an anatomical structure

Genes (32):
hlh-3, psa-3, ref-2, daf-12, let-502, pry-1, hbl-1, apr-1, egl-18, lin-39, cul-2, unc-40, mab-5, ets-4, unc-6, qua-1, dpy-7, plx-2, ceh-20, let-70, vab-15, dpy-19, nhr-40, cye-1, unc-83,
elt-3, lpr-1, unc-73, nhr-25, plx-1, pax-3, daf-3
